Gene list: male pseudohermaphroditism
Species: Mus musculus (genes given as human orthologs)
Database: Harmonizome dataset MPO Gene-Phenotype Associations
Description: Hermaphroditism refers to a discrepancy between the morphology of the gonads and that of the external genitalia. In male pseudohermaphroditism, the genotype is male (XY) and the external genitalia are imcompletely virilized, ambiguous, or complete female. If gonads are present, they are testes. (Human Phenotype Ontology, HP_0000037)
Link: http://www.informatics.jax.org/searches/Phat.cgi?id=MP:0002789
Set type: phenotype
Association: gene-phenotype associations from phenotyping studies of knockout mice
Measurement: association by various assays depending on phenotype

Genes (7):
- AMH (anti-Mullerian hormone)
- AMHR2 (anti-Mullerian hormone receptor type 2)
- AR (androgen receptor)
- DHH (desert hedgehog signaling molecule)
- EDA (ectodysplasin A)
- FKBP4 (FKBP prolyl isomerase 4)
- STAR (steroidogenic acute regulatory protein)
